T62-Spleen Male 8W
Rattus norvegicus, Enrichr library MoTrPAC 2023

Set type: genes responding to endurance training in rat tissues
Resource: https://motrpac-data.org/

Up-regulated or higher (47):
Poglut3 C7 Tkt Actn1 Emilin1 Marcksl1 Il6st Ipo5 Hk3 Tpm1 Mapkapk2 C1s Abcc9 Dock1 Ace Nr1h3 Blvra Tnfsf13b Gpnmb Lgmn Mme Aldh2 C4b Npr1 Fabp5
Lgals3bp Cdh3 Ctsd P4hb Ptk7 Clec1a Folr2 Cd14 Lamp1 Fads1 Sctr Ttc39a Smpd3 Pdcd1 Lgals3 Enpp4 Calr Grb10 C2 Cp Fcnb Serpina3l

Down-regulated or lower (103):
- Klhl6 (kelch-like family member 6)
- Lat (linker for activation of T cells)
- Rps19 (ribosomal protein S19)
- Kcnk6 (potassium two pore domain channel subfamily K member 6)
- Gimap8 (GTPase, IMAP family member 8)
- Ctsw (cathepsin W)
- AABR07035273.1
- Ptcd3 (Pentatricopeptide repeat domain 3)
- Sf3b1 (splicing factor 3b, subunit 1)
- Ikbke (inhibitor of nuclear factor kappa B kinase subunit epsilon)
- Trim39 (tripartite motif-containing 39)
- Ripor2 (RHO family interacting cell polarization regulator 2)
- Pcmtd1 (protein-L-isoaspartate (D-aspartate) O-methyltransferase domain containing 1)
- Cxcr3 (C-X-C motif chemokine receptor 3)
- Tnf (tumor necrosis factor)
- Cd8a (CD8 subunit alpha)
- Tnfrsf14 (TNF receptor superfamily member 14)
- Septin1 (septin 1)
- Fnbp4 (formin binding protein 4)
- Arhgef18 (Rho/Rac guanine nucleotide exchange factor 18)
- Snn (stannin)
- Kif21b (kinesin family member 21B)
- Rsrp1 (arginine and serine rich protein 1)
- Limd2 (LIM domain containing 2)
- Ogt (O-linked N-acetylglucosamine (GlcNAc) transferase)
- Pde2a (phosphodiesterase 2A)
- Pikfyve (phosphoinositide kinase, FYVE-type zinc finger containing)
- Cytip (cytohesin 1 interacting protein)
- Zc3h12d (zinc finger CCCH type containing 12D)
- Jak3 (Janus kinase 3)
- Chd6 (chromodomain helicase DNA binding protein 6)
- Cd24 (CD24 molecule)
- Zfp715 (zinc finger protein 715)
- Rcsd1 (RCSD domain containing 1)
- Il18rap (interleukin 18 receptor accessory protein)
- Entrep3 (endosomal transmembrane epsin interactor 3)
- Git2 (GIT ArfGAP 2)
- Rhoh (ras homolog family member H)
- Baiap3 (BAI1-associated protein 3)
- Fcmr (Fc mu receptor)
- Cd5 (Cd5 molecule)
- Add3 (adducin 3)
- Snx20 (sorting nexin 20)
- Crb3 (crumbs cell polarity complex component 3)
- S1pr4 (sphingosine-1-phosphate receptor 4)
- Cd247 (Cd247 molecule)
- Dop1a (DOP1 leucine zipper like protein A)
- Scml4 (Scm polycomb group protein like 4)
- Sbf1 (SET binding factor 1)
- Cacnb4 (calcium voltage-gated channel auxiliary subunit beta 4)
- Tbc1d10c (TBC1 domain family, member 10C)
- Stk38 (serine/threonine kinase 38)
- Atg16l2 (autophagy related 16-like 2)
- Pxdc1 (PX domain containing 1)
- Pax1 (paired box 1)
- Chd3 (chromodomain helicase DNA binding protein 3)
- AC109737.1
- Gfra3 (GDNF family receptor alpha 3)
- Gimap6 (GTPase, IMAP family member 6)
- AABR07034739.2
- Gdi1 (GDP dissociation inhibitor 1)
- Fcrla (Fc receptor-like A)
- Ptprc (protein tyrosine phosphatase, receptor type, C)
- Arhgap9 (Rho GTPase activating protein 9)
- Gimap5 (GTPase, IMAP family member 5)
- Cdc42se2 (CDC42 small effector 2)
- Sting1 (stimulator of interferon response cGAMP interactor 1)
- Cd3e (CD3 epsilon subunit of T-cell receptor complex)
- Ccnl1 (cyclin L1)
- Dennd1c (DENN domain containing 1C)
- RT1-DOb (RT1 class II, locus DOb)
- Chkb (choline kinase beta)
- Cd37 (CD37 molecule)
- Sap25 (Sin3A-associated protein 25)
- Arhgap45 (Rho GTPase activating protein 45)
- Impact (impact RWD domain protein)
- Fmnl1 (formin-like 1)
- Slx4 (SLX4 structure-specific endonuclease subunit)
- Acap1 (ArfGAP with coiled-coil, ankyrin repeat and PH domains 1)
- Inpp5f (inositol polyphosphate-5-phosphatase F)
- Wdr62 (WD repeat domain 62)
- Gfi1 (growth factor independent 1 transcriptional repressor)
- Akap8 (A-kinase anchoring protein 8)
- Ttll7 (tubulin tyrosine ligase like 7)
- Gvin1 (GTPase, very large interferon inducible 1)
- Ms4a4c (membrane spanning 4-domains A4C)
- Gimap9 (GTPase, IMAP family member 9)
- Lck (LCK proto-oncogene, Src family tyrosine kinase)
- Gimap7 (GTPase, IMAP family member 7)
- Fcho1 (FCH and mu domain containing endocytic adaptor 1)
- Lax1 (lymphocyte transmembrane adaptor 1)
- Map4k2 (mitogen activated protein kinase kinase kinase kinase 2)
- Btg1 (BTG anti-proliferation factor 1)
- Ptpn22 (protein tyrosine phosphatase, non-receptor type 22)
- Dgka (diacylglycerol kinase, alpha)
- Arhgef1 (Rho guanine nucleotide exchange factor 1)
- Cd6 (Cd6 molecule)
- Tmem71 (transmembrane protein 71)
- Akap8l (A-kinase anchoring protein 8 like)
- Cybc1 (cytochrome b-245 chaperone 1)
- Atp2a3 (ATPase sarcoplasmic/endoplasmic reticulum Ca2+ transporting 3)
- Satb1 (SATB homeobox 1)
- Ap1g2 (adaptor related protein complex 1 subunit gamma 2)
